MIDN
Homo sapiens, miEAA, NPInter mature

microRNAs (99):
- hsa-miR-3190-5p
- hsa-miR-346
- hsa-miR-548t-5p
- hsa-miR-138-2-3p
- hsa-miR-3133
- hsa-miR-20b-3p
- hsa-miR-760
- hsa-miR-635
- hsa-miR-139-3p
- hsa-miR-1185-5p
- hsa-miR-548v
- hsa-miR-4261
- hsa-miR-1306-3p
- hsa-miR-3125
- hsa-miR-4282
- hsa-miR-17-3p
- hsa-miR-186-3p
- hsa-miR-519a-3p
- hsa-miR-98-5p
- hsa-miR-582-3p
- hsa-miR-548x-3p
- hsa-miR-20a-3p
- hsa-miR-22-3p
- hsa-miR-369-3p
- hsa-miR-510-5p
- hsa-miR-302a-3p
- hsa-miR-23b-3p
- hsa-miR-3141
- hsa-miR-203a-3p
- hsa-miR-3178
- hsa-miR-4264
- hsa-miR-526b-3p
- hsa-miR-525-3p
- hsa-miR-769-3p
- hsa-miR-23a-3p
- hsa-miR-221-3p
- hsa-miR-633
- hsa-miR-1305
- hsa-miR-3174
- hsa-miR-519b-3p
- hsa-miR-27a-3p
- hsa-miR-331-3p
- hsa-miR-105-3p
- hsa-miR-495-3p
- hsa-miR-503-5p
- hsa-miR-106b-3p
- hsa-miR-374b-3p
- hsa-miR-500b-5p
- hsa-miR-491-3p
- hsa-miR-4271
- hsa-miR-144-3p
- hsa-miR-1279
- hsa-miR-589-3p
- hsa-miR-548c-3p
- hsa-miR-4277
- hsa-miR-665
- hsa-miR-875-3p
- hsa-miR-362-3p
- hsa-miR-92a-2-5p
- hsa-miR-3173-3p
- hsa-miR-224-3p
- hsa-miR-1207-3p
- hsa-miR-3148
- hsa-miR-106a-3p
- hsa-miR-1252-5p
- hsa-miR-940
- hsa-miR-519c-3p
- hsa-miR-129-2-3p
- hsa-miR-519d-3p
- hsa-miR-5688
- hsa-miR-608
- hsa-miR-3202
- hsa-miR-548u
- hsa-miR-335-3p
- hsa-miR-658
- hsa-miR-188-3p
- hsa-miR-602
- hsa-miR-136-3p
- hsa-miR-155-3p
- hsa-miR-340-3p
- hsa-miR-1224-3p
- hsa-miR-27b-3p
- hsa-miR-570-3p
- hsa-miR-24-2-5p
- hsa-miR-93-3p
- hsa-miR-615-3p
- hsa-miR-23c
- hsa-miR-500a-3p
- hsa-miR-4270
- hsa-miR-583
- hsa-miR-130a-3p
- hsa-miR-650
- hsa-miR-520a-3p
- hsa-miR-922
- hsa-miR-497-3p
- hsa-miR-452-3p
- hsa-miR-222-3p
- hsa-miR-532-3p
- hsa-miR-2110
